GO term: proximal/distal axis specification
Species: Mus musculus
Database: Gene Ontology annotations
Description: The establishment, maintenance and elaboration of the proximal/distal axis. The proximal/distal axis is defined by a line that runs from main body (proximal end) of an organism outward (distal end).
Identifier: GO:0009946
Synonyms: proximodistal axis specification
Parent terms: is a axis specification; part of proximal/distal pattern formation
Child terms with annotated genes: polarity specification of proximal/distal axis (2); lung proximal/distal axis specification (1)
Aspect: biological process
Evidence codes: IDA direct assay

Genes annotated directly (1):
- Six3 (sine oculis-related homeobox 3): involved in, IDA PMID:12163408

Further genes annotated to more specific terms (3):
- Nodal (nodal growth differentiation factor)
- Wnt8a (WNT family member 8A)
- Fgf10 (fibroblast growth factor 10)
